GO term: endosomal vesicle fusion
Species: Mus musculus
Database: Gene Ontology annotations
Description: The homotypic fusion of endocytic vesicles to form or add to an early endosome.
Identifier: GO:0034058
Synonyms: endosome vesicle fusion
Parent terms: is a vesicle fusion
Aspect: biological process
Evidence codes: IBA biological aspect of ancestor; IEA electronic annotation; IMP mutant phenotype; ISO sequence orthology

Genes annotated directly (7):
- Arl8b (ADP-ribosylation factor-like 8B): acts upstream of or within, ISO
- Rufy1 (RUN and FYVE domain containing 1): acts upstream of or within, ISO | involved in, IEA; ISO
- Samd9l (sterile alpha motif domain containing 9-like): acts upstream of or within, IMP PMID:24029230
- Tgfbrap1 (transforming growth factor, beta receptor associated protein 1): involved in, IBA; IEA; ISO
- Vps11 (VPS11, CORVET/HOPS core subunit): involved in, ISO
- Vps41 (VPS41 HOPS complex subunit): involved in, IEA; IBA; ISO
- Vps8 (VPS8 CORVET complex subunit): involved in, IBA; IEA; ISO

Genes annotated directly: involved in, IEA; ISO (5):
- Ankfy1 (ankyrin repeat and FYVE domain containing 1)
- Rab14 (RAB14, member RAS oncogene family)
- Rab4b (RAB4B, member RAS oncogene family)
- Vps39 (VPS39 HOPS complex subunit)
- Vps4a (vacuolar protein sorting 4A)
